Organism: Homo sapiens
Source: Enrichr library Rare Diseases AutoRIF ARCHS4 Predictions
Set type: genes associated with a disease
Resource: https://amp.pharm.mssm.edu/geneshot/

Genes (200):
ACADVL, ACIN1, ACSM5, ACTN4, ADIPOR2, AGPAT3, AGT, AKT1, ALB, ALDH4A1, AMBP, ANAPC2, ANKRD52, AP3D1, APH1A, APOC4-APOC2, APOH, ARFGAP1, ARG1, ARHGAP35, ARHGEF10L, ARHGEF11, ASGR2, ATN1, ATP1A1,
ATRN, ATXN2L, ATXN7L3, BAG6, BCL2L2, BCL9L, BLTP2, BOK, C1S, C3, C4A, CAMTA2, CAPNS1, CD81, CDC42BPB, CENPB, CEP170B, CERS2, CFB, CHMP4B, CHPF2, CIC, CLCN7, CLPTM1, CLUH,
CNOT12, CPB2, CTIF, CTNND1, CYP2C9, DAB2IP, DNAJB2, DNAJC5, DNM2, DVL3, EIF4G1, EPHX1, ERF, ERGIC1, F2, F7, FAM120A, FAM168B, FGA, FGB, FGL1, FURIN, GAA, GAK, GANAB,
GBF1, GJB1, GLUD1, GNB1, GPR107, GRINA, H6PD, HAO1, HDLBP, HGD, HPR, HTT, IGF2R, ILRUN, INF2, INPPL1, INTS1, ISY1-RAB43, ITIH1, ITIH3, ITIH4, KDM5C, KHNYN, KIF1C, KNG1,
LAMB2, LAMP1, LASP1, LRP1, LRP10, LRP5, MAN1B1, MAT1A, MGAT4B, MINK1, MOGS, MPRIP, MST1, MTSS2, MYH9, MYO1C, NACC2, NAGLU, NCOR2, NDST1, NFE2L1, NOMO1, NOMO2, NOP9, NUCB1,
NUMA1, OGFR, ORM2, P4HB, PAH, PC, PCNX3, PCYT2, PHRF1, PIP5K1C, PLEKHM2, PLG, PLXNB2, PNPLA6, POR, PPARD, PPP1R12C, PPP6R2, PROC, PRRC2A, PTPN23, RAB5B, REXO1, RP11-958N24.1, RRBP1,
RUSF1, RXRA, SBF1, SCAF1, SDF4, SEC16A, SEC16B, SEC61A1, SEPTIN9, SERPINA4, SERPINF2, SH3PXD2A, SKI, SLC12A4, SLC22A1, SLC2A2, SLC38A10, SLC38A3, SLC39A14, SLC39A7, SLC4A2, SMG5, SNRNP70, SNX33, SPTAN1,
SPTBN1, SRRM2, SUPT6H, SURF4, TAOK2, TBC1D2B, TBC1D9B, TF, TGOLN2, TIMP2, TLN1, TMBIM1, TMEM127, TMEM259, TMEM63B, TNS3, TPCN1, TRIP12, UBR4, UPF1, VTN, WDR81, ZC3H7B, ZDHHC5, ZSWIM8

Gene set: Mental retardation-polydactyly-uncombable hair
